# D-glucuronate transmembrane transport

Organism: Drosophila melanogaster
Source: Gene Ontology annotations
Aspect: biological process
Evidence codes: IEA electronic annotation

The process in which D-glucuronate, the D-enantiomer of glucuronate, is transported across a lipid bilayer, from one side of a membrane to the other.

Genes annotated directly (1):
- MFS9 (Major Facilitator Superfamily Transporter 9): involved in, IEA

Identifier: GO:0042874
Parent terms: is a glucuronate transmembrane transport
